Organism: Homo sapiens
Source: miEAA, NPInter precursor

microRNAs (2):
hsa-mir-24-1, hsa-mir-6807

microRNA set: NONHSAG010105
